# hypoplasia of the maxilla

Organism: Homo sapiens
Source: Harmonizome dataset HPO Gene-Disease Associations
Set type: phenotype
Association: gene-phenotype associations by mapping disease genes to disease phenotypes
Measurement: association by data aggregation

Underdevelopment of the Maxilla. (Human Phenotype Ontology, HP_0000327)

Genes (47):
- UPF3B (UPF3B regulator of nonsense mediated mRNA decay)
- CDC6 (cell division cycle 6)
- FGD1 (FYVE, RhoGEF and PH domain containing 1)
- ADAMTS10 (ADAM metallopeptidase with thrombospondin type 1 motif 10)
- FGFR2 (fibroblast growth factor receptor 2)
- PTCH1 (patched 1)
- GLI2 (GLI family zinc finger 2)
- STAMBP (STAM binding protein)
- RAB23 (RAB23, member RAS oncogene family)
- MED12 (mediator complex subunit 12)
- CDT1 (chromatin licensing and DNA replication factor 1)
- RAB3GAP2 (RAB3 GTPase activating non-catalytic protein subunit 2)
- ORC1 (origin recognition complex subunit 1)
- RIPK4 (receptor interacting serine/threonine kinase 4)
- PTEN (phosphatase and tensin homolog)
- KCNJ2 (potassium inwardly rectifying channel subfamily J member 2)
- UBE3A (ubiquitin protein ligase E3A)
- TMCO1 (transmembrane and coiled-coil domains 1)
- SKI (SKI proto-oncogene)
- FGFR1 (fibroblast growth factor receptor 1)
- DCHS1 (dachsous cadherin-related 1)
- ORC6 (origin recognition complex subunit 6)
- LBR (lamin B receptor)
- FLNB (filamin B)
- MECP2 (methyl-CpG binding protein 2)
- FBN1 (fibrillin 1)
- PAX3 (paired box 3)
- ALX3 (ALX homeobox 3)
- MMP2 (matrix metallopeptidase 2)
- RUNX2 (RUNX family transcription factor 2)
- PITX2 (paired like homeodomain 2)
- IL11RA (interleukin 11 receptor subunit alpha)
- EDA (ectodysplasin A)
- SCARF2 (scavenger receptor class F member 2)
- SMAD4 (SMAD family member 4)
- PRKAR1A (protein kinase cAMP-dependent type I regulatory subunit alpha)
- ZBTB20 (zinc finger and BTB domain containing 20)
- VPS13B (vacuolar protein sorting 13 homolog B)
- CREBBP (CREB binding lysine acetyltransferase)
- KDM5C (lysine demethylase 5C)
- TWIST1 (twist family bHLH transcription factor 1)
- SLC12A6 (solute carrier family 12 member 6)
- TP63 (tumor protein p63)
- KIFBP (kinesin family binding protein)
- FAT4 (FAT atypical cadherin 4)
- MAFB (MAF bZIP transcription factor B)
- CDKL5 (cyclin dependent kinase like 5)

Link: http://compbio.charite.de/hpoweb/showterm?id=HP:0000327
